Transcription factor: ETV1 (ETS variant transcription factor 1)
Species: Homo sapiens
Database: ChEA3 tissue library, cervix
Content: genes co-expressed with the factor in samples of this tissue

Co-expressed genes (300):
MAP1B, RPS6KA2, DPYSL3, GPRASP2, SGIP1, CTTNBP2, THY1, GREM1, DNAI3, FIBIN, EPS8, LRRC17, TMSB15A, NAP1L3, MOXD1, CTHRC1, ADAMTS7, TMEM35A, PTN, STMN2, MFAP4, PRSS35, IL33, NEFM, TENM4,
ALDH1A1, RAB9B, TMEFF1, FNDC4, CASP12, ADCY8, SLC2A12, CCL11, KCNT2, COL21A1, CORO2B, KRTAP1-5, CALD1, TMEM200A, PTGFR, DPP4, HMCN1, AK5, ASTN1, DOK5, CCDC178, PKIG, RXFP1, MIMS2, SPOCK1,
ALDH1A2, PDGFC, RSPO2, MGP, PARVA, CSRNP3, FAP, CHRM2, EDA2R, CDO1, MTCL3, PCDHGA12, SPATA18, LUM, POSTN, TMEM215, CDH13, PLXDC2, CTSK, PRR16, PRKG2, SFRP1, GNA14, F2R, PDGFD,
RCAN2, LRCH2, STON1, KCNK2, TRIB2, GTF2A1L, MDK, ZNF711, BRINP1, MAGED4, TCEAL7, ADAM23, HSPB2-C11orf52, KCND2, PCDH18, XG, KLHL4, DIXDC1, TMEM132D, TMEM252, CTSO, NR0B1, KIF3C, GPNMB, ZNF502,
PCDHGA11, CLDN11, PAMR1, PALLD, SRPX2, RSPO1, AKAP19, PCDHGB7, AMOT, PURG, CATSPERT, PCDHGB4, TPST1, MEX3B, NLGN1, PTGDR, GPRC5B, PKD2, SPON2, RP13-565O16.2, HEPH, MMP2, EMILIN1, MAGED4B, ADGRL4,
CNRIP1, PTGES3P1, ST8SIA2, PCDH10, C14orf132, ACSS3, RND3, OR7E102P, OLFML3, KIAA1755, GNG8, COL14A1, PCDHGA3, SELENOP, VIM, HSPB2, LTBP2, RP11-798K23.5, LRRN1, COL6A3, PNMA8B, MFAP5, LRRTM3, ARHGAP24, SEMA3C,
NR2F2, ANK2, USP9YP21, APBB1, H2BW2, PLPP4, RP11-703I16.3, HPSE2, TMEM204, RNF144A, DCAF12L2, DACT1, LL0XNC01-240C2.1, IL17RD, PCDHB5, MITF, MAP1A, HYDIN2, NPR2, PKIA, TCEAL2, THBS2, GJA1, SMARCA1, SPOCK3,
TCEAL5, HSD17B14, DACH1, PCDHGB3, AC009237.11, ZC4H2, CYP39A1, SNAP91, PLEKHA4, SPHKAP, C1QTNF5, PLCXD3, GRIA3, SULF1, CLIC4, TIMP2, AEBP1, KANK2, MICAL1, DKK3, AXIN2, PRUNE2, COL24A1, SHISA4, UBL3,
LOC100421166, METTL24, CNTNAP3P1, NFIX, MMP3, APPL2, KIDINS220, HOXD12, ADAM12, AP000349.1, AP000349.2, LRRN4CL, DCN, PCDHGB2, NDN, VAT1L, TCF4, PCDHA2, CLIP3, B3GALNT2P1, TRPA1, BEND6, BEX4, RBMXP4, JAM3,
RNF11, MMP23A, PCDHA6, COL6A1, RHOJ, GSTA4, RBM24, STRADB, BGN, EFEMP2, CYS1, MKX, MYO1D, TEK, AASS, PROS1, ABCA6, ZNF454, PCDHB3, SCARB2, HOXD13, RECK, LRFN5, ITM2C, COL6A2,
PCDHGA4, RET, TAGLN, GTF2IP4, CFH, MYZAP, SERP2, FAM162B, PDZRN3, LPAR1, TMEM150C, GAS2, FBLN5, PBXIP1, ATP8B2, CDH11, MEGF10, TSPYL5, ISLR, ZC2HC1A, PCDHB7, NYNRIN, SEPTIN11, ZNF521, LOX,
MAGEH1, MFGE8, CRYM, ATP5PBP5, LRRC66, SGCD, RP11-848P1.7, PTGER2, TP53INP1, PTPN13, BMPR2, PCDHA3, FRZB, ZNF804A, CYBRD1, NR2F1, BMERB1, HTRA1, ZMAT4, SNX9, GSN, WNT2, NIPAL2, FAM114A1, SERPING1
